Organism: Drosophila melanogaster
Source: FlyEnrichr library GO Biological Process 2018
Set type: genes annotated to a Gene Ontology biological process

Genes (140):
a5 akirin Ars2 Atg6 AttB AttC AttD aub BaraA2 ben betaCOP BomBc1 bsk cathD CecB CecC CG10298 CG11159 CG13465 CG13551 CG13564 CG14411 CG17917 CG17919 CG2247
CG30098 CG33493 CG3527 CG42564 CG6168 CG6180 CG6421 CG6426 CG6429 CG7408 CG7798 CSN8 CYLD Cyp6a13 Dci Def Der-2 Diap2 Dif DPCoAC DptA DptB drpr Duox edin
egr Eig71Ea Eig71Eb Eig71Ec Eig71Ed Eig71Ef Eig71Eg Eig71Eh Eig71Ei Eig71Ej Eig71Ek EMRE et Etl1 Fadd Fit1 gb Gbp1 Glyp Gr28b grass GstO2 Hat1 HBS1 Hel89B
Hsf htl Ide IKKbeta insc key kug LysB LysD LysE LysP LysS LysX MED6 modSP Myo61F Nsun5 NUCB1 p38a p38b Pebp1 peo PGRP-LA PGRP-LB PGRP-LC
PGRP-LD PGRP-LE PGRP-LF PGRP-SA PGRP-SB1 PGRP-SB2 PGRP-SC1a PGRP-SC1b PGRP-SC2 PGRP-SD Prx4 psh Rac2 Rala Rel RluA-2 SamDC sax Sec31 SP2353 SPH93 sphe sphinx1 sphinx2 spirit
Spn38F Sr-CI ssx Su(var)2-10 Tak1 Tep2 Tep3 Tim10 Tl TM9SF4 TotM tyf Uev1A upd1 Vap33

Set: defense response to bacterium (GO:0042742)
